Organism: Arabidopsis thaliana
Source: Gene Ontology annotations
Aspect: molecular function
Evidence codes: IEA electronic annotation

Genes annotated directly: enables, IEA (4):
GDH1, GDH2, GDH3, GLT1

Further genes annotated to more specific terms (1):
AT1G51720

GO term: oxidoreductase activity, acting on the CH-NH2 group of donors, NAD or NADP as acceptor
Catalysis of an oxidation-reduction (redox) reaction in which a CH-NH2 group acts as a hydrogen or electron donor and reduces NAD+ or NADP.
Identifier: GO:0016639
Parent terms: is a oxidoreductase activity, acting on the CH-NH2 group of donors
Child terms with annotated genes: amino-acid dehydrogenase [NAD(P)+] activity (4)
